# regulation of translational termination

Organism: Homo sapiens
Source: Harmonizome dataset GO Biological Process Annotations 2023
Set type: biological process
Association: gene-biological process associations from curated gene annotations
Measurement: association by literature curation

Any process that modulates the frequency, rate or extent of translational termination. (Gene Ontology, GO_0006449)

Genes (7):
MTRF1 GSPT1 JMJD4 OGFOD1 ETF1 SHFL UPF1

Link: http://amigo.geneontology.org/amigo/term/GO_0006449
